# Cerebellar malformation

Organism: Homo sapiens
Source: Enrichr library DisGeNET
Set type: genes associated with a disease
Resource: https://www.disgenet.org

Genes (15):
CBS, FGF17, ARL13B, CORO1A, E2F1, TMEM67, ZIC2, AAR2, LOC102724560, PAX2, CDKN1C, OPHN1, TBX1, ZIC1, KPNA7
